Organism: Homo sapiens
Source: Enrichr library HuBMAP ASCT plus B augmented w RNAseq Coexpression
Set type: marker genes of a cell type
Resource: https://hubmapconsortium.github.io/ccf-asct-reporter/

Genes (100):
MYH14 SDR16C5 FUT3 TJP3 CAPN13 SACK1E SOWAHB GRHL2 PRSS8 CAPN9 ATP2C2 SFN C1orf210 TMEM61 TTC39A STARD10 RAB25 B3GNT3 ITGB4 NECTIN4 MUC5AC MSMB MYO5B AP1M2 SULT2B1
SLC9A2 TMEM125 CEACAM5 PRR15L CEACAM6 EPN3 FA2H SMIM22 MST1R LIPH FAM3D TRIM31 PRSS22 CLDN3 MUC2 C1orf116 CGN MAL2 AGR2 TMC4 CRB3 AGR3 CAPN8 TFF1 CLDN7
MYO5C FOXA1 OVOL1 MUC5B C9orf152 PKP3 FXYD3 RBBP8NL EHF CDH1 MLPH KRT8 ALDH3B2 S100A14 MISP LAD1 SCGB2A1 EPCAM BICDL2 ELF3 ZG16B ERBB3 GRB7 ARHGEF16 ENTPD8
PLEKHS1 CLDN4 PRR15 OVOL2 SPDEF SCNN1B SLC52A3 TFF3 TSPAN1 POF1B ITGB6 TMEM184A SCNN1A EVPL SLC6A14 CEACAM7 KRT19 SLC44A4 MUC1 ESRP2 PROM2 TMPRSS2 KPNA7 ESRP1 CBLC

Set: Submucosal Gland Mucous Cells (id:568)
